Usher syndrome type 1C
Mus musculus, Rat Genome Database disease ontology annotations

An Usher syndrome type 1 that has material basis in homozygous or compound heterozygous mutation in the USH1C gene on chromosome 11p15.

Identifier: DOID:0110830
Synonyms: USH1C; Usher syndrome, Acadian variety; Usher syndrome type I Acadian variety; Usher syndrome type IC
Parent terms: is a Usher syndrome type 1
Evidence codes: IAGP association of genotype and phenotype; ISO sequence orthology

Genes annotated directly (1):
- Ush1c (USH1 protein network component harmonin): IAGP from MouseDO; ISO from OMIM; ISO from ClinVar PMID:10973247; 2 more
